Organism: Homo sapiens
Source: ChEA3 tissue library, prostate
Content: genes co-expressed with the factor in samples of this tissue

Co-expressed genes (300):
CWF19L2 RBMX2 DDX46 ESF1 PPIG THOC2 CCDC174 EIF5B ABCF1 PSMD7 SUPT4H1 GPATCH1 COPS6 NMT1 CCDC34 RPF2 WBP4 NEMF MEA1 KNOP1 AC009950.1 FOXH1 NSRP1 EXOSC9 MESD
SURF2 SMDT1 ARL14EP USP27X MRPS11 METAP2 RPS26 CCDC59 RP11-434D2.9 DHRS7B CTU1 NOL8 MRGBP YWHAEP1 RMND5B RPL23AP57 BRICD5 RP11-315D16.2 CTC-260F20.3 RP11-734E19.1 SRPK2P1 RP11-10G12.2 FRG1CP RP11-130L8.3 RPL5P9
HMGB1P1 MIEN1 RP11-290O12.1 UPF3B DGCR6 TIMM8B GINS2 CABP7 ANAPC7 COA8 GS1-309P15.4 RP4-785G19.2 ANKRD19P FAM133DP PTGDR2 CWC27 ST13P2 ENOX2 DEGS2 SIX3 RP11-542C16.2 GABBR2 NDUFS6 SPDYE7P HMGXB4
RP11-480O10.2 CCDC107 FDX2 TMEM223 CTC-484M2.1 P2RY11 RIOK1 RNASEK-C17orf49 MGC2752 DBIL5P DNASE2 DNAJB12 TIMM22 LIN7B RPL13AP6 TBCAP3 LRRFIP1P1 RP11-90O23.1 RP11-345J4.5 CMB9-22P13.1 BRD7P2 JMJD8 SMC3 MPHOSPH8 SEC62
MTND4P30 SUN3 SRP72 LL0XNC01-131B10.2 PRPF40A TYW2 TENT4B DND1 SNRNP48 NPM1P4 CTC-479C5.12 RPL21P122 ALKBH4 RPL38 RPL12P12 NSA2 RP11-983G14.3 NDUFA3 RPS8P10 SNRNP35 SLC60A2P1 NTMT1 AD000671.6 KRTAP5-4 CTD-2192J16.22
METRN GP1BB FUZ DPP6 GBP1P1 AIPL1 RP11-692M12.5 RP5-928E24.4 RP1-296G17.3 EMILIN3 DNAJC17 STK16 PHKG1 FOXP3 RPL12P27 RPL23AP38 RP11-24B13.2 HDDC2 GAGE1 MPV17L2 RSPH9 RP11-48B14.1 HMGN1P38 SH2D7 FIBP
TREX2 GEMIN7 CCDC74BP1 SHC1P2 AC091492.2 MNS1 RP11-93O17.2 DGAT1 SLC13A1 MBD4 NR1I3 RAB13 B3GNT4 NUCLEOLIN RP11-23E10.4 RP11-701I24.1 UPF3AP3 C17orf67 TEKT3 ZC3H13 SLA2 RP11-36C20.1 ST13P15 RPSAP75 CENPK
POLR2L HMGB1P5 YBX1P1 PTMAP1 CRLF2 RP11-354K4.1 BAZ1B CCL15 ZNF428 MT-ND6 RPL5P24 RPL12P42 RP11-820K3.2 TIMM50 FIMP1 SLC39A4 TM7SF2 CSTL1 TAF3 SLC25A48 LIPT2 CTD-2090I13.3 RPL36 BCDIN3D SDAD1
FRG1 FRG1FP DYNC1I2 RPL5P12 PPP1R27 AL354828.1 LSG1 HMGN1P37 BAZ1A AC008686.1 RP11-113I24.1 ING2 ZNF257 AC111200.2 RP11-234N17.1 NR2C2AP GGTA2P DALRD3 UPF2 OR8B7P CD72 OR8B6P NKAPD1 PPP1R14D RPL13AP3
GCC1 PDCD7 ECE2 PPM1N NAP1L6P C1orf35 PURA RPGRIP1 CCAR1 MMAB RP11-628J14.1 ST13P3 FUT2BP CREB3 NENF RPL12P13 COIL FAM110A ZNF771 OR7E14P PSMD10P2 RP11-3B12.4 SYT14 RP11-356M20.2 RWDD4P2
ZNF526 RAD9A ZNF414 TIMM13 KNOP1P4 GFER LYPD4 BLOC1S1 TTLL2 EAPP DRG1 TRMT2A SLC7A9 RP11-64B16.2 EIF2S2P2 FAM221B HMGN1P14 CIMIP2A UBE2V1 MMP24 BNIP3P1 FAM78A IMP4 NDUFA6 CTCF
SLC49A3 ALKBH7 GJD2 RP11-54D18.4 DMAC1 EIF5AL1 SRP72P1 SHCBP1L RP11-1081M5.3 RP11-561B11.2 POLD4 KLLN ARHGAP19-SLIT1 HOXC9 ZRSR2 HTATSF1P1 MED19 TMEM11 FRG1EP PIGM WDR55 SLC4A1APP1 TTC36 POLR3K RPL13A

Transcription factor: TTF1 (transcription termination factor 1)
